Organism: Homo sapiens
Source: Harmonizome dataset ENCODE Transcription Factor Targets
Set type: transcription factor
Association: target gene-transcription factor associations by binding of transcription factor near transcription start site of gene
Measurement: transcription factor DNA-binding by ChIP-seq

Genes (100):
- ADAT2 (adenosine deaminase tRNA specific 2)
- AGBL5 (AGBL carboxypeptidase 5)
- ALOXE3 (arachidonate epidermal lipoxygenase 3)
- ANG (angiogenin)
- ARNT (aryl hydrocarbon receptor nuclear translocator)
- B3GNT1
- CCDC107 (coiled-coil domain containing 107)
- CDC45 (cell division cycle 45)
- CDKL4 (cyclin dependent kinase like 4)
- CFAP418 (cilia and flagella associated protein 418)
- CGB1 (chorionic gonadotropin subunit beta 1)
- CGB2 (chorionic gonadotropin subunit beta 2)
- CTH (cystathionine gamma-lyase)
- DAGLB (diacylglycerol lipase beta)
- DPP9 (dipeptidyl peptidase 9)
- FANK1 (fibronectin type III and ankyrin repeat domains 1)
- FBXO43 (F-box protein 43)
- FMC1 (formation of mitochondrial complex V assembly factor 1)
- FNBP1 (formin binding protein 1)
- GABARAPL1 (GABA type A receptor associated protein like 1)
- GABPB2 (GA binding protein transcription factor subunit beta 2)
- GBA1LP (glucosylceramidase beta 1 like, pseudogene)
- GSTA4 (glutathione S-transferase alpha 4)
- H4C8 (H4 clustered histone 8)
- HCG11 (HLA complex group 11)
- HES7 (hes family bHLH transcription factor 7)
- HMGN4 (high mobility group nucleosomal binding domain 4)
- HSPA6 (heat shock protein family A (Hsp70) member 6)
- ILF2 (interleukin enhancer binding factor 2)
- KNL1 (kinetochore scaffold 1)
- LASP1 (LIM and SH3 protein 1)
- LINC00324 (long independently transcribed non-coding RNA 324)
- LOC100270746
- LOC643770
- LTA4H (leukotriene A4 hydrolase)
- LUC7L2 (LUC7 like 2, pre-mRNA splicing factor)
- MAP2K5 (mitogen-activated protein kinase kinase 5)
- MDM2 (MDM2 proto-oncogene)
- MED16 (mediator complex subunit 16)
- METTL26 (methyltransferase like 26)
- MIR4273 (microRNA 4273)
- MIR4521 (microRNA 4521)
- MIR760 (microRNA 760)
- MLKL (mixed lineage kinase domain like pseudokinase)
- MLLT10P1 (MLLT10 pseudogene 1)
- MROH8 (maestro heat like repeat family member 8)
- MVB12A (multivesicular body subunit 12A)
- MYNN (myoneurin)
- NBPF1 (NBPF member 1)
- NCOA7 (nuclear receptor coactivator 7)
- NDUFS7 (NADH:ubiquinone oxidoreductase core subunit S7)
- NIPA2 (NIPA magnesium transporter 2)
- NTSR2 (neurotensin receptor 2)
- PAMR1 (peptidase domain containing associated with muscle regeneration 1)
- PARP2 (poly(ADP-ribose) polymerase 2)
- PCED1B (PC-esterase domain containing 1B)
- PEX3 (peroxisomal biogenesis factor 3)
- PLEKHG2 (pleckstrin homology and RhoGEF domain containing G2)
- POLG (DNA polymerase gamma, catalytic subunit)
- POLR3E (RNA polymerase III subunit E)
- PPP6R3 (protein phosphatase 6 regulatory subunit 3)
- PRMT5 (protein arginine methyltransferase 5)
- PSMB3 (proteasome 20S subunit beta 3)
- PSMC3 (proteasome 26S subunit, ATPase 3)
- RAB11A (RAB11A, member RAS oncogene family)
- RABEPK (Rab9 effector protein with kelch motifs)
- RAC1 (Rac family small GTPase 1)
- RMRP (RNA component of mitochondrial RNA processing endoribonuclease)
- RNASE4 (ribonuclease A family member 4)
- RNU6ATAC (RNA, U6atac small nuclear)
- RPN2 (ribophorin II)
- RPPH1 (ribonuclease P RNA component H1)
- RPS29 (ribosomal protein S29)
- SACM1L (SAC1 like phosphatidylinositide phosphatase)
- SAT1 (spermidine/spermine N1-acetyltransferase 1)
- SEC22B (SEC22 homolog B, vesicle trafficking protein)
- SHF (Src homology 2 domain containing F)
- SLC25A44 (solute carrier family 25 member 44)
- SLC27A4 (solute carrier family 27 member 4)
- SLC7A2 (solute carrier family 7 member 2)
- SMARCC2 (SWI/SNF related BAF chromatin remodeling complex subunit C2)
- SMU1 (SMU1 DNA replication regulator and spliceosomal factor)
- SNAR-G1 (small NF90 (ILF3) associated RNA G1)
- SNAR-G2 (small NF90 (ILF3) associated RNA G2)
- SNAR-H (small NF90 (ILF3) associated RNA H)
- SNAR-I (small NF90 (ILF3) associated RNA I)
- SNX16 (sorting nexin 16)
- STK40 (serine/threonine kinase 40)
- TERC (telomerase RNA component)
- TIA1 (TIA1 cytotoxic granule associated RNA binding protein)
- TMEM259 (transmembrane protein 259)
- TRNAU1AP (tRNA selenocysteine 1 associated protein 1)
- UFD1 (ubiquitin recognition factor in ER associated degradation 1)
- VTRNA1-1 (vault RNA 1-1)
- VTRNA1-2 (vault RNA 1-2)
- VTRNA1-3 (vault RNA 1-3)
- VTRNA2-1 (vault RNA 2-1)
- WBP4 (WW domain binding protein 4)
- ZNF595 (zinc finger protein 595)
- ZNF718 (zinc finger protein 718)

Gene list: BDP1
B double prime 1, subunit of RNA polymerase III transcription initiation factor IIIB. The product of this gene is a subunit of the TFIIIB transcription initiation complex, which recruits RNA polymerase III to target promoters in order to initiate transcription. The encoded protein localizes to concentrated aggregates in the nucleus, and is required for transcription from all three types of polymerase III promoters. It is phosphorylated by casein kinase II during mitosis, resulting in its release from chromatin and suppression of polymerase III transcription. [provided by RefSeq, Jul 2008] (NCBI Entrez Gene Database, 55814)
Link: http://www.ncbi.nlm.nih.gov/gene/55814
